Organism: Homo sapiens
Source: Enrichr library ARCHS4 TFs Coexp
Set type: genes whose expression correlates most with the named gene across public RNA-seq samples
Resource: http://amp.pharm.mssm.edu/archs4

Genes (299):
RPS6KA4 NDST1 ATP1A1 SLC39A7 FZR1 ECE1 SERINC2 POFUT2 ARFGAP1 ITGB5 GRINA TRIM8 FLNB LRP5 EIF4G1 FURIN LENG8 PRRC2A SACK1H PRSS22 STRN4 BTBD2 ZDHHC5 AKT1S1 SERPINH1
SEPTIN9 SEC61A1 CLUH SNX33 RXRA EVPL PRR12 MGAT4B MYOF RHBDF1 LAMP1 SMG5 ADAM15 PLXND1 GNB2 CUEDC1 ZNF316 INTS1 ZSWIM8 MYH14 PNPLA6 PLOD1 PTPN23 PIP5K1C ZDHHC8
ATXN7L3 PCNX3 CHD3 CALR SCAF1 DDR1 PRKCSH AGRN PLXNA1 SELENON RP11-958N24.1 MROH1 ESRP2 SREBF2 PTPA ACTN1 FOXP4 NCOR2 CIC TACSTD2 SH3GLB2 FLII ZNF865 DAB2IP SCRIB
CLPTM1 APH1A GALNT2 TBC1D9B SIN3B MMP14 SLC52A2 CTNND1 MYO9B SYMPK PIEZO1 DVL1 LSR IDUA BCAM ATN1 MVP QSOX1 ABL1 OGFR TMEM250 PRRC2B SZRD1 ATXN2L NUCB1
ERGIC1 SLC2A4RG DNM2 NFE2L1 P4HB TMEM214 PFKL GIPC1 CPSF1 ABCD1 PTPRF CD276 TM9SF4 CDC42EP1 SH3BP5L DAG1 GBF1 PITPNM1 MINK1 CNOT12 ELMO3 IRAK1 EPHA2 CYFIP1 ARHGEF11
TRAF7 SCYL1 TAOK2 MBTPS1 SBF1 AP1B1 MAFK ZNF598 NHSL3 MPRIP RAI1 ZDHHC7 FGFRL1 ST14 SPINT1 SLC12A4 ANKRD52 GRN SRRM2 RAB5C TMEM259 UBA1 CORO1B MICALL2 BCAR1
LASP1 SREBF1 ITPR3 RUSF1 EXOC7 UPF1 NECTIN2 CDC42BPB NACC1 TPCN1 LTBP3 MED15 ARHGEF17 KDM5C LMNA ACTN4 KIRREL1 FLNA WDR1 TMEM132A ZMIZ2 NOMO2 SEC16A BAG6 LAMB2
HNRNPUL2-BSCL2 HDLBP SEMA3F TMEM184B TMEM94 ANXA11 CAPN15 TLN1 CAPN1 SMTN ERF NIBAN2 EPS8L2 ARHGDIA PPP1R16A SCARF2 CUL7 AKT1 CD151 SPATA20 SLC12A7 TJP3 CLCN7 RRBP1 TSC2
NOMO1 FASN SLC9A1 MST1R INF2 INPPL1 GCN1 REXO1 APP PTPRU PPARD ADGRA2 GAK LGALS3BP NBL1 RP11-1212A22.1 NHERF2 GPC1 CANT1 PPP1R12C SNRNP70 ZC3H7B FBXL19 CAPNS1 FBRS
OSBPL5 COL18A1 GAA LMF2 MRC2 AGPAT3 ZBTB7B PGAP6 EMILIN1 MGAT1 PLEC LRP10 CTNNA1 COPG1 SUPT6H MYH9 MOGS APLP2 PLXNB1 VASN BLTP2 ANAPC2 SLC4A2 SBNO2 U2AF2
PLCB3 FKBP10 DVL3 CHMP4B GTF3C1 TNS3 JUP CHPF MYO1C CD81 LZTS2 PPP6R1 MAN1B1 CELSR1 BCL9L TOR4A LRP1 NUMA1 RNPEP CEP170B TMEM63B GANAB PDXK MXD4 SDF4
TFE3 NOTCH2 PKD1P1 ACADVL ITGB4 WDR6 STEAP3 AP3D1 CAPN2 ITGA3 TIMP2 MAP3K6 PTK7 LRFN4 SLC38A10 RAB1B LAMA5 WDR81 CENPB SSH3 ATP13A1 OS9 TTYH3 NELFB

Gene list: PLXNB2 human tf ARCHS4 coexpression
